ZNF274 (zinc finger protein 274)
Homo sapiens, ChEA3 tissue library, osteoblast

Content: genes co-expressed with the factor in samples of this tissue

Co-expressed genes (300):
PLXNA3, AJM1, RP11-206L10.2, PABPC1L, ZNF23, CCDC188, CERCAM, TNK2, PLXNB3, ZNF432, PRSS53, GTF2IP20, FAM156A, POFUT2, FCHSD1, FAM157A, SIRT7, FAM219B, SH3TC1, MAPK8IP3, MAN1B1, CCDC9B, CRMP1, IQCJ, KRABD4,
SLC26A10P, ALS2CL, SLC9A1, CPNE7, PLK3, MAST2, RP11-34P13.15, LAT, CTSZ, POMT2, KCTD13, CH507-42P11.8, NPIPA1, GTPBP2, GABBR1, SLC17A9, GTF2IP13, LENG8, AGAP6, SPTBN5, TMEM44, BHLHE40, FADS3, CCDC158, RHBDF1,
ZNF117, TMEM63B, CLK2, NDST2, DOK3, ANKZF1, COLGALT1, CDC42SE1, MATCAP1, CCDC154, HOOK2, PORCN, GBA1LP, ECHDC2, GCKR, PCED1B, HLA-DPA1, RP11-803A13.1, ZMIZ2, INF2, RNF215, CATSPERH, CHPF, B4GALT7, EME2,
ANKRD30BP1, CH17-5A7.1, MED15P6, SPAG17, RP11-274B21.3, RHBDL1, SLC38A10, NTM, KCP, SPPL2B, HPX, RP11-1212A22.4, MOGS, LLNLF-173C4.1, DCDC2, ATF6B, ZNF337, SYNE4, CYP4F35P, PLPP5, ACAD10, BTBD19, SPP1, FAM231D, SLC49A3,
HCG4, MT-ND6, LCAT, MST1P2, INPPL1, SLC12A4, MBD6, CLEC18A, GRIPAP1, SGIP1, GPR173, LIME1, SRPK3, GCNA, TRPM4, SEC61A2, GLI4, VARS2, NSUN5P1, RCN1P2, TMEM234, SIL1, CFAP99, RP11-291L22.9, PXN,
C5AR1, RP11-274B21.2, GOLGA2, SPRED3, PLA2G5, WSB1, TREH, CACNB1, SNHG28, RP11-34P13.16, GARIN1A, TUBG2, DYNLT4, ARFGAP1, GADD45A, ZGLP1, ZNF692, RP11-536C10.10, PITPNM2, EXTL1, SYVN1, CTD-2287O16.1, PLOD1, NPDC1, NAT9,
TESK1, FLYWCH1, YIPF3, LFNG, ABCC10, NBEAP3, SAMD4B, TMEM198, KLC1, ZSCAN18, SMPD1, ACADVL, C3orf80, PROSER3, MZF1, KHDC4, RP4-669L17.8, NLRP1, CCDC191, ISLR2, RIPOR1, CEP170B, HLA-DRB5, TRIM39, RPH3AL,
ZDHHC8, ZNF365, CENPT, CAMTA2, SNORC, MBD1, MAN2B2, TTC31, KCTD7, SPRR2D, MNMIP1, CFAP96, NOL3, ASAP2, STX16, ZNF600, TTLL3, KLHL17, CEMP1, LCNL1, PIEZO1, ULK1, HCN3, MPP3, HOXC4,
FHIP1B, TRIM66, TNFSF4, PPP1R16A, ULK3, SLC39A13, AGAP5, KCNS1, MED15P7, DDTL, NRBP2, FOXH1, DZANK1, RP11-309L24.4, COG1, EP400P1, BAIAP2L1, PLA2G15, HLA-DPB1, WASH2P, TP53I13, HOXC10, MTND5P1, STX4, AMZ1,
RP1-200G19.1, PPIP5K1, AC008810.1, AL135745.1, PHLDB1, CLBA1, NBR2, NECTIN4, HLA-DRB1, TNFSF18, STX1A, F2RL1, HLA-DRB8, AC009060.2, AKAP17A, VEGFA, RPSAP11, CCN6, SLC22A14, INA, FNDC4, APBB3, CTD-2350C19.5, RP13-104F24.1, AC145212.2,
MT-ND4, ZFYVE27, MYL5, SDF4, RBM22P3, RAB17, RP13-104F24.3, LY6G5B, KRTAP5-9, RP11-536C10.19, TMEM134, KCNC3, AC114755.4, FSCN2, HLA-DRB7, CBARP, WASH6P, RUSC2, ADGRE5, ZNF513, TMEM175, NBPF15, ACAD8, RP11-274B21.4, PRELID3A,
RP11-231C14.4, DENND6B, IQSEC2, GS1-393G12.13, MT-ND4L, GLB1L2, GDPD3, VPS9D1, RP4-583P15.15, CD74, FHIP2B, GSDMB, NBPF6, MICALL2, BLCAP, SNX18P26, GOLGA2P7, SNAPC4, MRNIP, ZFYVE28, TRPV1, MT-ND5, PPP2R5B, PDCD6IP, ITPR3
